Organism: Homo sapiens
Source: Enrichr library Rare Diseases AutoRIF ARCHS4 Predictions
Set type: genes associated with a disease
Resource: https://amp.pharm.mssm.edu/geneshot/

Genes (200):
ABCC1 ABCD1 ACTN4 ADAM15 AKT1 AKT1S1 ANAPC2 ANKRD52 ANXA11 AP1B1 AP3D1 APH1A ARHGEF11 ATP1A1 ATXN2L BAG6 BCL3 BLTP2 BSG CALR CANT1 CAPN1 CAPNS1 CARM1 CCDC71
CENPB CERS2 CHMP4B CHPF2 CLCN7 CLPTM1 CLUH CNOT12 COPG1 CORO1B CTDSP1 CTNNA1 CTSD CTSZ CYFIP1 DLST DNM2 EHBP1L1 EIF3B EIF4G1 EIF4H ELF4 EPS8L2 ERF ERGIC1
ESRRA FAM120A FBRS FLII FURIN GAA GAK GANAB GATAD2A GCN1 GIPC1 GNB2 GRINA GRN HDGF HDLBP HEXB HNRNPUL1 IGF2R IL13RA1 ILRUN INF2 INPPL1 INTS1 IRAK1
ISY1-RAB43 ITPR3 KDM5C KHNYN KIAA2013 KLF16 LAMP1 LASP1 LMNA LRP10 LRP5 LRRC59 LSR MAN2B1 MAPKAPK2 MGAT1 MGAT4B MINK1 MLEC MOGS MVP MYH9 MYO1C MYO9B NACC1
NAGLU NDST1 NECTIN2 NELFB NFE2L1 NIBAN2 NOMO1 NOP9 NUCB1 OGDH OGFR P4HB PACSIN2 PCNX3 PES1 PGAP6 PHRF1 PIEZO1 PKM PLCB3 PLEKHM2 PLXNB2 PNPLA6 PPARD PPIF
PPP6R1 PRKCSH PRPF19 PSMD3 PTBP1 PTPA PXN RAB1B RAB35 RAB5C RAD23B RER1 REXO1 RNPEP RPN1 RPS6KA4 RRBP1 RUSF1 RXRA SART1 SBNO2 SCAF1 SDF4 SEC16A SEC61A1
SEPTIN9 SERINC2 SH3BP5L SLC16A3 SLC27A4 SLC38A10 SLC39A7 SLC4A2 SMARCD2 SMG5 SNX9 SPINT1 SQSTM1 SRXN1 ST14 SUPT6H SURF4 SZRD1 TAOK2 TBC1D9B TFE3 TGOLN2 TICAM1 TJP2 TLN1
TM9SF4 TMBIM1 TMED9 TMEM127 TMEM214 TMEM259 TMEM63B TNIP1 TPCN1 TPD52L2 TRAF7 TRIM25 TRIP10 U2AF2 UBE2Z UNC93B1 UPF1 VASP VPS37C WDR1 WDR81 XAB2 YKT6 ZDHHC5 ZNF865

Gene set: Oncocytoma renal
